hsa-miR-551b-3p
Homo sapiens, ENCORI (starBase), predicted sites supported by Argonaute CLIP-seq

Targets (212):
OGT TLCD3B MAPKAPK2 TMEM250 TUB PAG1 ADGRL1 GSC CUX1 KIF3A CBX7 COX10 AKT1S1 EIF1AD ODC1 GRB2 ZIC3 SLC5A3 NCKIPSD LRRC45 TUSC2 LDOC1 EPAS1 IGFBP5 RBFOX2
LIF NSD2 TDP1 DLG2 DBF4 PITPNM2 ZNF689 NDEL1 NOTCH3 YWHAG PIGM GRB10 FRMD6 IER2 MLXIP PDGFA CASP2 CELSR2 SLC25A10 CDC42BPB PPM1L PAK4 ZMAT3 SNX33 CALM3
PPP3CB DYRK1A TET3 ZFP36 CEMIP2 LARP4B CCND1 WDR45B UBTF USP9X KLHL21 TMEM184B TNFAIP3 ZNF276 BRD9 EXOSC6 NFAT5 FASN EFNB2 AC132217.2 JRK SLC43A1 ZNF562 CHMP4B KIF5C
COL6A2 GAS2L1 CISH CRTC3 FOXK1 PTK2 COL4A2 KDM6B BRPF1 JUN MRTFB CLUH HEPACAM NCOA4 PDE4DIP SMYD4 AL591806.2 TIMELESS FAM107A PJA1 CMC2 RIMOC1 CORO1B KDM4B S100A10
REXO1 HSPA12A ABHD2 CDKN2B CDK6 NNAT WIPF1 TMEM222 KIF1A MYH10 CACNG7 PYGB SCAMP5 GATM SKI UBALD2 SMPD4 COPS7A UBN2 P4HTM EIF4EBP1 KHDC4 SDC1 NECTIN1 TSPAN33
SZRD1 TIMP2 PRDM16 SLC7A1 FAM234B ZNF581 TFPI2 DLG4 HIC1 HIPK2 FEM1A CYTH1 PWWP3A SUN2 TEAD1 HCFC1 MAFG OTUD6B SEC16A SOWAHC PPTC7 RFLNB RTL10 HELZ GNB4
MPZL1 ANTXR2 AEN MAPK4 GNG2 IGF2 DUSP2 GGA2 YTHDF1 SMG1 UBE2L3 BAHCC1 EIF4B RRAGC TOMM40 ARID3B B4GALT2 ZNF202 HOXB13 DYNC1LI2 PRKX INSIG1 NDUFA9 ZNF696 PELI3
RHOU MIER2 PHF2 NAT9 CMTM4 NPC1 TBC1D16 GID4 MLLT1 PARD6G GLYR1 CD164 NDST1 IL6ST GPD2 FLCN WBP1L SEPTIN8 NTN1 MIDN F11R YAP1 PHF6 CANT1 ANXA11
USF1 NUP93 MATCAP1 PDPK1 AMMECR1L PDE8A NUP62 TMUB1 MEF2C TMED3 H1-10 USO1
